Organism: Rattus norvegicus
Source: Rat Genome Database disease ontology annotations
Further genes annotated only to more specific terms: 466
Evidence codes: ISO sequence orthology

Genes annotated directly (21):
- Abcc12 (ATP binding cassette subfamily C member 12): ISO from CTD PMID:18466103
- Ddx41 (DEAD-box helicase 41): ISO from ClinVar PMID:25741868
- Dkc1 (dyskerin pseudouridine synthase 1): ISO from ClinVar
- Dnmt3a (DNA methyltransferase 3 alpha): ISO PMID:25416277
- Ercc6l2 (ERCC excision repair 6 like 2): ISO from ClinVar PMID:25741868
- F10 (coagulation factor X): ISO from ClinVar PMID:12028042
- Fanca (FA complementation group A): ISO from ClinVar PMID:15643609
- Gstp1 (glutathione S-transferase pi 1): susceptibility, ISO PMID:16995867
- Itgb2 (integrin subunit beta 2): ISO from ClinVar PMID:10886250
- Kras (KRAS proto-oncogene, GTPase): ISO from ClinVar PMID:20147967
- Mpl (MPL proto-oncogene, thrombopoietin receptor): ISO from ClinVar PMID:14764528
- Nqo2 (N-ribosyldihydronicotinamide:quinone dehydrogenase 2): ISO from CTD PMID:12351651
- Nuf2 (NUF2 component of NDC80 kinetochore complex): ISO from ClinVar
- Pola1 (DNA polymerase alpha 1, catalytic subunit): ISO from ClinVar PMID:25741868
- Pot1 (protection of telomeres 1): ISO from ClinVar PMID:25741868
- Samd9 (sterile alpha motif domain containing 9): ISO from ClinVar
- Srp72 (signal recognition particle 72): ISO from ClinVar PMID:25741868
- Tert (telomerase reverse transcriptase): ISO from ClinVar PMID:17785587
- Tinf2 (TERF1 interacting nuclear factor 2): ISO from CTD PMID:18252230
- Ttr (transthyretin): ISO from ClinVar PMID:10211412
- Zcchc8 (zinc finger CCHC-type containing 8): ISO from ClinVar PMID:25741868

Disease: bone marrow disease
A hematopoietic system disease that is located in the bone marrow.
Identifier: DOID:4961
Synonyms: bone marrow diseases; bone marrow disorder
Parent terms: is a hematopoietic system disease
Child terms with annotated genes: myelodysplastic/myeloproliferative neoplasm (28); polycythemia (30); Bone Marrow Neoplasms (357); Bone Marrow Failure Disorders (164); Shwachman-Diamond Syndrome 2 (1); MIRAGE Syndrome (1)
